Gene set: regulation of protein ubiquitination (GO:0031396)
Species: Drosophila melanogaster
Database: FlyEnrichr library GO Biological Process GeneRIF
Set type: genes linked to the term through PubMed papers that mention both

Genes (25):
- Akap200 (A kinase anchor protein 200)
- ci (cubitus interruptus)
- cindr (CIN85 and CD2AP related)
- Cul3 (Cullin 3)
- CycD (Cyclin D)
- eff (effete)
- gcl (germ cell-less)
- Grasp65 (Grasp65)
- hh (hedgehog)
- hpo (hippo)
- inc (insomniac)
- Jabba (jabba)
- mir-1 (mir-1 stem loop)
- N (Notch)
- Nedd4 (Nedd4)
- poe (purity of essence)
- POSH (Plenty of SH3s)
- rl (rolled)
- slmb (supernumerary limbs)
- smo (smoothened)
- Smurf (SMAD specific E3 ubiquitin protein ligase)
- sturkopf (sturkopf)
- Tak1 (TGF-beta activated kinase 1)
- tor (torso)
- Usp47 (Ubiquitin specific protease 47)
